nucleocytoplasmic carrier activity
Dictyostelium discoideum, Gene Ontology annotations

Binding to and carrying a cargo between the nucleus and the cytoplasm by moving along with the cargo. The cargo can be either a RNA or a protein.

Identifier: GO:0140142
Synonyms: nucleocytoplasmic importin/exportin activity
Parent terms: is a molecular carrier activity
Child terms with annotated genes: nuclear export signal receptor activity (9); nuclear import signal receptor activity (15)
Aspect: molecular function
Evidence codes: ISS sequence or structural similarity

Genes annotated directly (1):
- tnpo (hypothetical protein): enables, ISS

Further genes annotated to more specific terms (20):
- DDB_G0273595 (hypothetical protein)
- DDB_G0278973 (hypothetical protein)
- cnrP (importin 9)
- xpo4 (exportin 4)
- DDB_G0291650 (importin subunit beta-3)
- DDB_G0291838 (hypothetical protein)
- xpo6 (exportin 6)
- xpo5 (armadillo-like helical domain-containing protein)
- DDB_G0273149 (hypothetical protein)
- DDB_G0283745 (armadillo-like helical domain-containing protein)
- DDB_G0281747 (OPI10 family protein)
- DDB_G0272318 (hypothetical protein)
- xpo1 (chromosome region maintenance protein 1)
- DDB_G0279693 (hypothetical protein)
- DDB_G0269860 (hypothetical protein)
- ipo13B (importin 13)
- ipo4 (importin 4)
- ipo13A (importin 13)
- xpo7 (RAN binding protein 16)
- DDB_G0277993 (hypothetical protein)
